Organism: Rattus norvegicus
Source: Rat Genome Database disease ontology annotations
Evidence codes: ISO sequence orthology

Genes annotated directly (1):
- Jagn1 (jagunal vesicle mediated transporter 1): ISO from OMIM; ISO from ClinVar PMID:17576681; ISO PMID:25129144; 1 more

Disease: severe congenital neutropenia 6
A severe congenital neutropenia that has material basis in homozygous or compound heterozygous mutation in the JAGN1 gene on chromosome 3p25.3.
Identifier: DOID:0112134
Synonyms: autosomal recessive severe congenital neutropenia due to JAGN1 deficiency; SCN6; severe congenital neutropenia 6, autosomal recessive
Parent terms: is a severe congenital neutropenia; is a autosomal recessive disease
